UBB (Homo sapiens): relations recorded in MSigDB transcription factor motif sets

UBB has its expression controlled by E4F1; MIF; PCBP1; POU3F2; RFX1.